L3MBTL1
Homo sapiens, Enrichr library BioPlex 2017

Set type: proteins that physically interact with the named protein or belong to its complex
Resource: http://bioplex.hms.harvard.edu/

Genes (25):
- ANAPC1 (anaphase promoting complex subunit 1)
- ANAPC5 (anaphase promoting complex subunit 5)
- BCOR (BCL6 corepressor)
- BRCA2 (BRCA2 DNA repair associated)
- CBX2 (chromobox 2)
- EHMT1 (euchromatic histone lysine methyltransferase 1)
- EHMT2 (euchromatic histone lysine methyltransferase 2)
- MCM2 (minichromosome maintenance complex component 2)
- MCM4 (minichromosome maintenance complex component 4)
- MECOM (MDS1 and EVI1 complex locus)
- NSMCE4A (NSE4A component of SMC5/6 complex)
- PHF10 (PHD finger protein 10)
- PPHLN1 (periphilin 1)
- SALL2 (spalt like transcription factor 2)
- SAMD11 (sterile alpha motif domain containing 11)
- SATB2 (SATB homeobox 2)
- SUPT16H (SPT16 homolog, facilitates chromatin remodeling subunit)
- TASOR2 (transcription activation suppressor family member 2)
- TP73 (tumor protein p73)
- WIZ (WIZ zinc finger)
- ZBTB34 (zinc finger and BTB domain containing 34)
- ZNF195 (zinc finger protein 195)
- ZNF281 (zinc finger protein 281)
- ZNF324 (zinc finger protein 324)
- ZNF644 (zinc finger protein 644)
